microRNA set: CD300A
Species: Homo sapiens
Database: miEAA, NPInter mature

microRNAs (6):
- hsa-miR-196a-3p
- hsa-miR-3153
- hsa-miR-4269
- hsa-miR-542-3p
- hsa-miR-583
- hsa-miR-671-3p
